Gene list: intermediate stratum of VPrP
Species: Mus musculus (genes given as human orthologs)
Database: Harmonizome dataset Allen Brain Atlas Adult Mouse Brain Tissue Gene Expression Profiles
Set type: tissue
Association: gene-tissue associations by differential expression of gene across tissues
Measurement: gene expression by in situ hybridization

High expression (216):
CATSPERB, CABP2, GNB4, CYLD, C12orf71, SYNDIG1L, FUT2, ATOH8, TMEM247, CETN2, WARS2, TAS2R31, B3GNT2, ATPSCKMT, P4HA1, CALN1, PRSS12, ZNF830, SLC35A4, RPS6KA5, CCN2, ST14, TXNDC15, IGSF21, GNB5,
TFEC, SDK1, GCNT2, SLC22A24, INTS7, IVNS1ABP, SLC30A7, PDE7B, TMEM40, ACY1, SNRPB2, PRRC1, TPPP2, LANCL2, KICS2, RTN1, RARB, VIPAS39, CENPT, RASD2, CRACR2A, NMT2, OCRL, HSBP1, POLA1,
SPEG, STRA8, PTGS1, GPR155, LOC728637, MTA1, XKR7, APOB, MUC20, CAV2, HS3ST2, SLC17A4, LRRC66, SLC39A11, GPRIN3, IL12A, ARL6IP5, LRRK2, JDP2, STK26, ZNF446, STRN, PDGFC, PCIF1, CCDC54,
COL23A1, SERPINA9, INSIG2, PIBF1, MELK, IRF2BP1, NEU3, RASGRP2, DRD1, KCNK2, CCNE1, MINDY2, STK38, SELENOW, CS, POLE2, RGS9, ADD1, A1CF, NR0B1, HIPK4, RTN4, PIP4K2C, MICAL1, SREBF2,
CLDN17, BCDIN3D, INS, ANKEF1, AMZ1, BBIP1, ACTG1, MMADHC, TRIM9, MEI1, CMTM2, CD19, DNAJC10, HMGCR, ELP6, E2F3, UBE2Q1, GSTK1, PRPF39, PRKCI, TYROBP, MALSU1, JCAD, ICAM1, NGEF,
FARP1, PSMB5, ST3GAL1, TCTN3, LUZP2, TPX2, ZNF777, ADORA2B, GNAL, NEGR1, LPL, SLC22A1, KCTD11, CASP3, SHB, CHMP1B, SH2D5, LRRIQ1, DUS4L, PKN1, ANKRA2, CDC37, TAFA2, TFDP1, NTRK3,
C4orf50, CDPF1, TOMM70, IDH3A, SMPD3, PHACTR1, LSM14B, ZBTB14, PPP1CA, KCNMB4, TRIM50, NAGK, PHYHIPL, NPPC, PRKCQ, GAS2L3, AP3S1, PTPRG, CCDC80, PTPN6, PPP1R1B, ASIC4, SLC25A43, MAN2B1, B3GALT2,
RUNX3, NFYA, PRKCE, TBC1D8, TACR1, HMBS, LARS1, PRKAR2B, TRPM8, CPLX3, ARPP21, ADORA2A, PODNL1, LRFN2, GPR6, CHRND, BMP3, TESC, CCK, DDA1, TAC1, GNAO1, MTARC2, GIT1, OTC,
PDE6B, SMAD4, ROM1, MBD3, GXYLT2, LYPLA2, CAMK1, TENM4, CCKBR, SLC41A2, BET1L, WDR45B, FBXO45, KREMEN1, BRPF3, PARD3

Low expression (259):
RNF212, AP5B1, FGF17, NLRP3, ICMT, HYCC2, NUPR2, SPAST, GFRAL, CRYGN, PLA2G2D, LGALS3BP, HEMK1, KNDC1, TLR7, SLC16A3, TAS2R13, COL4A6, OR1M1, SLC35E4, PALS1, ARHGAP12, GJB6, ITGA8, OR51E1,
PGGHG, MRPS11, SYTL3, WNT6, TAF9B, CETN1, CYP2C8, ATP7A, ZNF559-ZNF177, CLDN4, OR3A3, MBD5, HEMGN, ZNF24, NME8, MAP3K1, SGCG, RNF213, CD84, RTEL1, CAPRIN2, ARHGAP6, PTH, TMEM232, LPO,
CDKN3, TTC38, C8orf58, CHTF18, CXCL6, ARMH1, WNT2B, LAPTM4A, SUN3, C1orf50, LVRN, C5orf63, TMEM145, JAM2, GPC6, HTR2B, LY6G5B, KRT34, AICDA, CLIC3, CEP162, PAPPA2, TESPA1, RERE, NID1,
PLA2R1, ZNF286A, ACSM4, SLC13A3, DNAH5, TTC4, SALL4, VAMP1, CES4A, HCN4, ATP7B, LPXN, MRO, PAQR6, ADGRV1, CTIF, SMC6, MTHFD1, NDUFC1, AMBN, TEAD1, LRP2, MUSTN1, NRBP1, TIE1,
TSPAN8, IL27RA, DVL3, PSME3, PIM3, DBX1, TXLNG, KRT81, QRSL1, FCHSD2, ZNF567, SPTSSB, UBASH3A, TSTD1, ANXA1, EDN1, HHAT, TEX11, LZTFL1, AGBL1, KAT5, CACYBP, MCM8, GRM6, TCAF2,
MEX3C, DSG3, OR51S1, ERMARD, SDSL, TOM1L1, CUBN, GRAP, GALE, NEK8, LRRD1, CIB1, PLA2G12A, ENDOG, KNTC1, DOCK7, KCTD5, SLC39A13, PHLDB2, WDR31, SLC38A2, CRLF2, PIGG, CASP8, ACADL,
GNRHR, SKIDA1, SLC25A31, HERPUD1, DNAH7, ITIH3, PRKRA, CABYR, EPHB3, YPEL4, RILP, TNFSF13B, KCNJ8, BRDT, PYGB, MAP7D3, CSRP2, SLC39A12, STAT3, SREBF1, KCP, HPSE2, STIP1, MRPS15, MAVS,
LCN9, TMEM80, BICC1, PLG, PCYT1A, SLC25A10, GGACT, ATP13A2, PARVA, NFYC, MCPH1, DDX47, IQSEC1, SPARCL1, VAV1, CCDC120, MYB, ITGA2, NLRP12, TBC1D32, TCP11L2, UBE2L6, PPIE, TPRA1, NEMP1,
HEPACAM2, CAVIN1, FBXL8, ETNPPL, HDHD2, CHPT1, EFEMP1, ODF4, TOMM34, AKAP12, C5AR2, YARS1, FANCC, TP53BP2, NRF1, TRIM29, SLC29A4, NKAIN3, XAB2, ABCA12, ARID5B, ANXA5, IGSF23, SLC25A18, COL13A1,
PAK4, DENND4B, CFAP300, IVD, HUS1, PLD1, MYL2, TRMU, RELA, SRPRA, OR7C2, SPR, SLC1A7, ZBTB49, TMX1, CIB3, CRPPA, NKAIN4, PRSS58, IL17RC, STEAP1, KCTD8, HOXD10, SPTSSA, NDUFA1,
NOP53, CMTM8, ZCRB1, SERPINF1, CFAP97, MRPL1, ONECUT1, NBEAL2, SDHAF3
